Gene list: 500 genes up-regulated by SARS-CoV-2 in human Calu3 cells at 4h from GSE148729 mock s1 polyA
Species: Homo sapiens
Database: Enrichr library COVID-19 Related Gene Sets 2021
Study: GSE148729
Set type: gene sets from coronavirus studies: infection signatures, host interactors and screen hits
Resource: https://maayanlab.cloud/covid19/

Genes (483):
ABL2, ABLIM3, ABTB2, ACVR1, ADAM19, ADAMTS15, ADO, AEN, AGAP9, AGO1, AHR, AKAP12, ALDH3B2, ALKBH8, AMBRA1, AMIGO2, AMMECR1L, AMOTL2, AMY2B, ANGPTL4, ANKRD50, ANTXR2, APEX2, AQP7, ARHGEF1,
ARHGEF18, ARHGEF2, ARID3B, ARL4C, ARMC5, ASAP2, ASB1, ASXL1, ATXN7, AVL9, B3GNT5, BAMBI, BCAR3, BCKDHA, BCL9L, BHLHE40, BICD1, BICD2, BMAL2, BRD2, CAMSAP1, CAMSAP3, CAPN15, CAPRIN2, CARD10,
CASP10, CBL, CCDC120, CD274, CDC42EP2, CDC42EP3, CDC42SE1, CDH6, CDK13, CDK6, CDKN1A, CDON, CDR2, CEP170, CFAP44, CHD1, CHFR, CHN1, CHST3, CIC, CLIP2, CLP1, CMIP, CNBD2, COL27A1,
COL7A1, CPEB2, CPT1A, CRK, CRKL, CSNK1E, CSRNP1, CSRNP2, CTAGE8, CTAGE9, CTRL, DCBLD2, DCPS, DCUN1D3, DDIT4, DDX28, DHX34, DHX37, DIO3, DIP2B, DKK1, DLC1, DLGAP4, DMD, DMPK,
DNASE1, DOK3, DPH1, DSTYK, DTX2, DUSP1, DUSP18, DUSP4, DUSP5, DUSP6, DVL1, DYRK1A, DYRK2, E2F3, EAF1, EFNA5, EGFR, EGR1, ELK3, ENC1, EP400, EPC2, EPHA2, EPHB2, EPN2,
ERRFI1, ETS1, ETV3, EVI5, EYS, F3, FAM135A, FAM76B, FAM86B1, FBRS, FBRSL1, FBXL14, FBXO46, FBXW10, FBXW7, FEM1B, FEM1C, FERMT1, FGFR1, FHL3, FKRP, FOSB, FOSL1, FOXC2, FOXD2,
FOXK1, FOXL1, FRMD5, FRMD8, FST, FSTL3, FURIN, GABARAP, GADD45A, GADD45B, GATA3, GATAD2A, GATAD2B, GJB3, GMEB2, GNA13, GOLGA3, GPC4, GRAMD1A, GRAMD4, GRHL2, GSPT2, GTF2A1, GTF2H2C_2, HAS3,
HBEGF, HEMK1, HES1, HMGA2, HMGXB3, HOOK3, HPS6, HS3ST1, HSPE1-MOB4, IER2, IER3, IFIT3, IFITM10, IFNB1, IFT54, IGFBP4, IL1A, IL1B, IL6, INAFM1, INHBA, INPPL1, INTS5, IP6K2, IRF2BP1,
IRF2BP2, ITGA2, ITGB6, ITPRIPL2, JAG1, JUN, JUNB, KANSL1, KCNAB3, KCNC4, KCNJ15, KDM4B, KDM6B, KDM7A, KIAA0586, KLF5, KLF6, KLF7, KLHL15, KLHL18, KLHL21, KRABD4, KRAS, KRT17, KRT80,
LCA5, LENG1, LIF, LRAT, LRFN3, LRFN4, MAFK, MAML1, MAP1B, MAP1LC3B2, MARCKS, MAST3, MCL1, MCM3AP, MDM4, MEX3C, MIA2, MICAL1, MICAL2, MIDN, MN1, MPRIP, MRGBP, MSANTD3-TMEFF1, MSANTD4,
MSL2, MVB12B, MYADM, MYC, MYSM1, NACC1, NAV1, NBPF10, NCKAP5L, NCOR2, NDUFV3, NEDD9, NF2, NFKBIB, NFRKB, NICN1, NIPAL4, NKRF, NLK, NOXA1, NPHP3, NPIPB11, NPIPB3, NPIPB5, NR1D1,
NT5E, NUAK1, NUMBL, NUTM2D, NXN, OTUD4, PCDHGA12, PCGF3, PCNX4, PDE3A, PDGFB, PDLIM4, PDP2, PDPK1, PDZD8, PELI2, PFKFB3, PHC2, PHF13, PHF23, PHLDA1, PHLDA2, PHLDB1, PHLDB3, PI4KB,
PIAS2, PIEZO1, PLAUR, PLEC, PLEKHG1, PLEKHH1, PLLP, PLXND1, PMEPA1, POGZ, POLL, POLR1E, POLR2A, POM121, PPP1R10, PPP1R13L, PPP1R15A, PPP1R15B, PPP1R18, PPP1R26, PPP1R3B, PRKAB1, PRR15, PTK2B, PTPRE,
PWWP2A, PXDC1, PXN, QKI, RAI1, RAP2C, RAPGEF6, RAPH1, RARA, RARG, RASA1, RASAL1, RASGEF1B, RASGRF2, RASSF1, RBBP6, RBM48, RBMS2, RELA, RFTN1, RFTN2, RGMB, RGPD6, RHOB, RHOBTB2,
RHOF, RHOT1, RIN1, RING1, RNF169, RNF215, RNF41, RNFT2, RPP38, RUNX1, RUSC2, SACK1G, SASH1, SCAF8, SCHIP1, SEMA4C, SEMA7A, SERTAD2, SETDB2, SH3RF1, SH3TC1, SHPRH, SIAE, SIK1, SIM2,
SKIL, SLC17A9, SLC20A1, SLC22A3, SLC25A44, SLC26A2, SLC2A1, SLC60A2, SLTM, SMURF1, SMURF2, SNX27, SNX33, SOCS3, SOWAHB, SOWAHC, SOX4, SOX9, SPDYE6, SPIN2A, SPRY2, SPRY4, SRGAP2C, ST3GAL1, SUSD6,
SVIL, SYNGAP1, SYNJ2, TAB2, TAF1D, TAF7, TBC1D20, TBL1XR1, TCERG1, TCF7, TET2, TEX2, TGIF1, THBS1, TICAM1, TMCC1, TMEM106A, TMEM63B, TNFAIP3, TNFRSF10D, TNFSF12-TNFSF13, TPM2, TPST2, TRIB1, TRIM11,
TRIM16L, TRIM47, TRIM65, TRMT5, TSC22D1, TSC22D2, TSSC4, TUFT1, UBASH3B, UBE2F, URB2, URGCP, USF3, VEGFA, WDR47, WNT7A, WSB1, YRDC, ZBTB7A, ZC3H12B, ZC3H4, ZCCHC2, ZDHHC21, ZDHHC7, ZFHX3,
ZFP36, ZFP36L1, ZFP36L2, ZFX, ZIC2, ZMAT3, ZMIZ1, ZNF134, ZNF140, ZNF155, ZNF174, ZNF202, ZNF264, ZNF267, ZNF277, ZNF316, ZNF343, ZNF460, ZNF559-ZNF177, ZNF574, ZNF579, ZNF581, ZNF619, ZNF623, ZNF628,
ZNF675, ZNF697, ZNF800, ZNF841, ZSCAN32, ZSWIM3, ZXDA, ZYG11B
